Transcription factor: TLX1 (T cell leukemia homeobox 1)
Species: Homo sapiens
Database: DoRothEA, low-confidence levels D and E
Confidence scale: A (highest, curated) to E (lowest, predicted from motifs or co-expression)

Confidence E, positive mode of regulation (271):
ACTRT2, CACNG2, TFF1, SEMG2, KRTAP9-3, MS4A12, DGKK, DUSP9, TRIM15, HAO1, CFHR5, SMR3B, KRTAP1-3, NTF4, SPZ1, APCS, LRRC31, PGK2, PDCL2, AGR3, SPACA3, CETN1, OTOP2, CLRN3, IL36A,
DAZL, KRTAP3-3, LCE1D, RAET1L, SULT1E1, KRT38, C8A, ATOH1, LYPD2, IQCF3, TMIGD1, ADAM30, SPPL2C, LRRC10, RAB26, KRT83, CYLC1, SERPINA6, GKN2, KRTAP4-6, MYC, SLC6A19, LCE2A, MBL2, GARIN3,
IRX4, CCER1, KRT34, TMEM270, SPRR2F, KRT33B, SPRR4, BCL2L10, SLCO6A1, SEMA4G, MUC7, KRTAP9-4, ATP4A, GC, PHGR1, TMPRSS11F, SERPINA11, RBMXL2, FOLR1, SPACA1, ISL1, KRT33A, APOC3, CIMIP4, ANXA10,
KLK12, LRRC26, SERPINA7, CASR, SPMAP2, TBC1D21, SIX6, SAA2-SAA4, MS4A8, SYCE3, CDX2, KRTAP11-1, C16orf78, SPACA7, FOXN1, TFF2, KRTAP4-9, CBY2, KIF2B, BNIP5, DEFB119, HNF4G, CST9L, ARX, FSCB,
DMRTB1, KRT85, PPP1R2C, RNF223, SSTR3, WT1, RNF113B, ABCG8, SPATA3, CYP3A5, NKX2-3, PTH, RPL10L, CXCL6, OVOL2, ANKRD30A, SLC13A2, CABS1, IRGC, DDI1, SPMIP9, KLK3, CA7, KRT35, UGT2B10,
FETUB, ADAD1, NR0B2, AGXT2, SLC17A6, HOXD13, SLC2A2, ACTL9, PDILT, KRT74, KRTAP4-8, APOF, HDGFL1, CSN1S1, SOHLH1, UNCX, ZFY, PRODH2, TMCO5A, FER1L6, ALPI, BRME1, SLC17A4, CYLC2, C3orf22,
UGT2B17, DEFB123, KRTAP1-1, FEZF2, UMOD, KRTAP4-7, NWD2, ZNRF4, STATH, TPD52L3, PGLYRP2, SLC22A6, DEFA6, PRR9, GGTLC1, SLC30A10, NKX2-2, FMR1NB, PADI3, CD5L, KRTAP8-1, FSHB, TM4SF5, KRT75, GATA5,
PDHA2, OTOS, CSN3, APOA4, HDHD3, ARL14, COL6A5, CYP4F2, C8B, BPIFA1, PAX2, NR4A3, UGT2B7, SEMG1, GPR6, CT62, GUCA2B, UNC93A, SPRR2B, RPTN, SI, KRT82, OTX2, IGFBP1, PGLYRP3,
UGT1A7, SLCO1B1, ANO7, SERPINB4, HBM, CCDC70, TEX35, FAM25A, HOXB13, FHL1, ADAM2, ZIC3, REG4, MARCHF11, KRTAP3-1, CYP11B2, AFM, PMCH, CCDC33, KRT32, NR1H4, CLPSL1, GK2, F9, CCDC185,
DMRTC2, GOLGA6L2, BANF2, IL17RE, FOXA2, GKN1, FAM216B, MYOD1, GUCA2A, SPATA31D1, ADGRG7, UGT2B15, HNF1A, PLCZ1, GH2, SLC25A31, ODAM, TEX55, KRTAP4-12, DNAJB8, SPATA16, LEMD1, MOGAT2, SERPINA4, ISX,
CPN1, APOA5, CLEC2A, GTSF1L, SYNGR4, UGT2A3, SERPINB11, ALDH1A1, BPIFA3, SPINK4, RBBP8NL, GARIN5B, GCG, GDPD2, DMRT1, DDX4, ASB10, SPACA4, USP9Y, CHIA, FOXA3
